Cancer cell, Undefined, Gastrointestinal Stromal Tumor
Mus musculus, CellMarker 2.0

Cell Ontology: CL:0001064
Papers: A smooth muscle-derived, Braf-driven mouse model of gastrointestinal stromal tumor (GIST): evidence for an alternative GIST cell-of-origin. The Journal of pathology 2020 (PMID 32944951)
Tissue: Undefined
Condition: Gastrointestinal Stromal Tumor

Marker genes (1):
- Etv1 (ets variant 1): experiment (PMID 32944951)
